# positive regulation of receptor localization to synapse

Organism: Drosophila melanogaster
Source: Gene Ontology annotations
Aspect: biological process
Evidence codes: IMP mutant phenotype

Any process that activates or increases the frequency, rate or extent of receptor localization to synapse.

Genes annotated directly (1):
- kis (kismet): involved in, IMP PMID:25412171

Identifier: GO:1902685
Synonyms: positive regulation of receptor localisation to synapse; up regulation of receptor localisation to synapse; up regulation of receptor localization to synapse; up-regulation of receptor localisation to synapse; up-regulation of receptor localization to synapse; upregulation of receptor localisation to synapse
Parent terms: is a positive regulation of biological process; is a regulation of receptor localization to synapse
Regulates: positively regulates receptor localization to synapse
